Gene set: H0L(WBbt:0004778)
Species: Caenorhabditis elegans
Database: WormEnrichr library Anatomic Associations WormBase 2018
Set type: genes associated with an anatomical structure

Genes (9):
cdh-3, ceh-16, egl-18, hbl-1, lin-22, lon-3, nhr-168, peb-1, rnt-1
